# MYB27 (AT3G53200) (part 2 of 2)

Organism: Arabidopsis thaliana
Source: AGRIS AtRegNet

DAP-seq targets, PMID 27203113, continued:
AT4G09780, AT4G09970, AT4G10030, AT4G10050, AT4G10070, AT4G10507, AT4G10603, AT4G10700, AT4G10865, AT4G10880, AT4G10890, AT4G10990, AT4G11000, AT4G11175, AT4G11180, AT4G11211, AT4G11355, AT4G11375, AT4G11500, AT4G11900, AT4G11950, AT4G11985, AT4G12010, AT4G12115, AT4G12130,
AT4G12275, AT4G12500, AT4G12520, AT4G12690, AT4G13100, AT4G13220, AT4G13455, AT4G13490, AT4G13505, AT4G13575, AT4G13611, AT4G13620, AT4G13760, AT4G13860, AT4G14160, AT4G14200, AT4G14315, AT4G14342, AT4G14368, AT4G14615, AT4G14620, AT4G14622, AT4G15050, AT4G15120, AT4G15240,
AT4G15390, AT4G15450, AT4G15563, AT4G15680, AT4G16141, AT4G16150, AT4G16165, AT4G16200, AT4G16550, AT4G16640, AT4G16695, AT4G16765, AT4G17410, AT4G17420, AT4G17483, AT4G17680, AT4G17900, AT4G18250, AT4G18670, AT4G18815, AT4G18860, AT4G19110, AT4G19112, AT4G19140, AT4G19150,
AT4G19160, AT4G19510, AT4G19645, AT4G19940, AT4G20310, AT4G20320, AT4G20820, AT4G21105, AT4G21192, AT4G21520, AT4G21620, AT4G21630, AT4G21660, AT4G21902, AT4G21910, AT4G22000, AT4G22020, AT4G22030, AT4G22050, AT4G22320, AT4G22485, AT4G22545, AT4G22560, AT4G22620, AT4G22800,
AT4G23000, AT4G23080, AT4G23090, AT4G23120, AT4G23364, AT4G23730, AT4G23840, AT4G23930, AT4G24060, AT4G24070, AT4G24130, AT4G24410, AT4G24910, AT4G24975, AT4G26410, AT4G26483, AT4G26490, AT4G26630, AT4G26910, AT4G26940, AT4G27100, AT4G27340, AT4G27570, AT4G27740, AT4G27870,
AT4G27930, AT4G28030, AT4G29548, AT4G29905, AT4G29930, AT4G29970, AT4G30100, AT4G30170, AT4G30250, AT4G30400, AT4G30450, AT4G30630, AT4G30760, AT4G30910, AT4G31320, AT4G31340, AT4G31410, AT4G31440, AT4G31660, AT4G31830, AT4G32090, AT4G32100, AT4G32480, AT4G32950, AT4G33060,
AT4G33080, AT4G33110, AT4G33170, AT4G33420, AT4G33865, AT4G33910, AT4G34140, AT4G34560, AT4G34588, AT4G34600, AT4G34670, AT4G34690, AT4G34790, AT4G34800, AT4G34930, AT4G35589, AT4G35655, AT4G35730, AT4G35750, AT4G35810, AT4G35980, AT4G36032, AT4G36105, AT4G36150, AT4G36640,
AT4G36850, AT4G36925, AT4G37290, AT4G37553, AT4G37620, AT4G37710, AT4G37830, AT4G38050, AT4G38520, AT4G39420, AT4G39780, AT4G39970, AT4G40011, AT59, AT5G01225, AT5G01610, AT5G01720, AT5G02240, AT5G02550, AT5G02590, AT5G02890, AT5G03030, AT5G03250, AT5G03330, AT5G03370,
AT5G03580, AT5G03620, AT5G03640, AT5G03660, AT5G03820, AT5G03905, AT5G03920, AT5G04500, AT5G04730, AT5G04840, AT5G04860, AT5G04885, AT5G04970, AT5G05020, AT5G05025, AT5G05050, AT5G06030, AT5G06270, AT5G06400, AT5G06490, AT5G06730, AT5G06890, AT5G07160, AT5G07475, AT5G08300,
AT5G08480, AT5G09500, AT5G09755, AT5G09840, AT5G10160, AT5G10278, AT5G10420, AT5G10460, AT5G10660, AT5G10980, AT5G11070, AT5G11225, AT5G11325, AT5G11460, AT5G11650, AT5G11660, AT5G12050, AT5G12340, AT5G12360, AT5G12410, AT5G13030, AT5G13181, AT5G13240, AT5G13250, AT5G13610,
AT5G14510, AT5G14680, AT5G14710, AT5G14720, AT5G14860, AT5G15740, AT5G15790, AT5G15820, AT5G16030, AT5G16070, AT5G16160, AT5G16280, AT5G16550, AT5G16660, AT5G16720, AT5G16730, AT5G16740, AT5G17380, AT5G17725, AT5G17795, AT5G18140, AT5G18840, AT5G18940, AT5G19060, AT5G19257,
AT5G19485, AT5G19570, AT5G19700, AT5G19880, AT5G19920, AT5G19970, AT5G20290, AT5G20820, AT5G20860, AT5G21100, AT5G21940, AT5G22040, AT5G22080, AT5G22090, AT5G22150, AT5G22440, AT5G22670, AT5G23240, AT5G23510, AT5G23535, AT5G23680, AT5G23750, AT5G23840, AT5G23970, AT5G24070,
AT5G24313, AT5G24350, AT5G24430, AT5G24580, AT5G24610, AT5G24735, AT5G24790, AT5G24970, AT5G25050, AT5G25170, AT5G25400, AT5G25451, AT5G25550, AT5G25615, AT5G25820, AT5G25970, AT5G26290, AT5G26360, AT5G26582, AT5G26620, AT5G26622, AT5G26670, AT5G27330, AT5G27603, AT5G27820,
AT5G27930, AT5G27980, AT5G28053, AT5G28180, AT5G28200, AT5G28250, AT5G28253, AT5G28288, AT5G28464, AT5G28469, AT5G28470, AT5G28515, AT5G28535, AT5G28667, AT5G28773, AT5G28790, AT5G28824, AT5G28830, AT5G28845, AT5G28890, AT5G28930, AT5G29022, AT5G31804, AT5G32460, AT5G32470,
AT5G32613, AT5G32875, AT5G32975, AT5G33420, AT5G34828, AT5G34838, AT5G34847, AT5G35073, AT5G35120, AT5G35170, AT5G35290, AT5G35310, AT5G35470, AT5G35570, AT5G35732, AT5G35860, AT5G35890, AT5G35930, AT5G36226, AT5G36293, AT5G36990, AT5G37150, AT5G37170, AT5G37474, AT5G37620,
AT5G37690, AT5G37710, AT5G37740, AT5G37790, AT5G37940, AT5G37990, AT5G38197, AT5G38200, AT5G38210, AT5G38240, AT5G38360, AT5G38380, AT5G38650, AT5G38700, AT5G38810, AT5G38895, AT5G38975, AT5G39220, AT5G39380, AT5G39785, AT5G40020, AT5G40070, AT5G40340, AT5G40450, AT5G40470,
AT5G40490, AT5G40520, AT5G40570, AT5G41030, AT5G41100, AT5G41130, AT5G41140, AT5G41400, AT5G41420, AT5G41490, AT5G41685, AT5G42092, AT5G42203, AT5G42223, AT5G42232, AT5G42405, AT5G42430, AT5G42470, AT5G42960, AT5G43035, AT5G43185, AT5G43310, AT5G43450, AT5G43530, AT5G43620,
AT5G43745, AT5G43960, AT5G44060, AT5G44220, AT5G44255, AT5G44350, AT5G44390, AT5G44400, AT5G44568, AT5G44582, AT5G44730, AT5G45095, AT5G45120, AT5G45210, AT5G45360, AT5G45620, AT5G45720, AT5G45950, AT5G45960, AT5G46150, AT5G46220, AT5G46417, AT5G46440, AT5G46710, AT5G47020,
AT5G47050, AT5G47060, AT5G47160, AT5G47430, AT5G47510, AT5G47610, AT5G47690, AT5G47710, AT5G47818, AT5G47980, AT5G48490, AT5G48540, AT5G48560, AT5G49170, AT5G49210, AT5G49334, AT5G49555, AT5G49680, AT5G49790, AT5G49870, AT5G50040, AT5G50150, AT5G50740, AT5G50801, AT5G50860,
AT5G50930, AT5G51055, AT5G51180, AT5G51390, AT5G51680, AT5G51812, AT5G52055, AT5G52130, AT5G52272, AT5G52330, AT5G52380, AT5G52390, AT5G52760, AT5G52770, AT5G52790, AT5G52810, AT5G52882, AT5G52890, AT5G53070, AT5G53220, AT5G53420, AT5G53480, AT5G53680, AT5G53690, AT5G53720,
AT5G54000, AT5G54148, AT5G54240, AT5G54400, AT5G54420, AT5G54520, AT5G54531, AT5G54560, AT5G54585, AT5G54780, AT5G55040, AT5G55550, AT5G55560, AT5G55620, AT5G55720, AT5G55950, AT5G56075, AT5G56240, AT5G56365, AT5G56460, AT5G56610, AT5G56840, AT5G56890, AT5G56960, AT5G56990,
AT5G57040, AT5G57120, AT5G57181, AT5G57210, AT5G57340, AT5G57480, AT5G57610, AT5G57670, AT5G57820, AT5G57830, AT5G58150, AT5G58375, AT5G58530, AT5G58540, AT5G58620, AT5G59020, AT5G59105, AT5G59790, AT5G59900, AT5G59990, AT5G60070, AT5G60160, AT5G60580, AT5G60700, AT5G60840,
AT5G60940, AT5G60978, AT5G60990, AT5G61260, AT5G61300, AT5G61670, AT5G61865, AT5G61890, AT5G62030, AT5G62080, AT5G62350, AT5G62650, AT5G62865, AT5G63270, AT5G63350, AT5G63700, AT5G63710, AT5G63740, AT5G64120, AT5G64270, AT5G64650, AT5G65166, AT5G65300, AT5G65305, AT5G65380,
AT5G65550, AT5G65650, AT5G65660, AT5G65687, AT5G65880, AT5G65960, AT5G66050, AT5G66540, AT5G66550, AT5G67200, ATA1, ATATH8, ATCS, ATG12A, ATG18C, ATG8E, ATI2, ATIM, ATK2, ATL8, ATMAP65-6, ATP-PRT2, ATPXG2, ATRER1C1, ATRPAC42,
ATS3, ATS9, ATSDI1, AtSec20, ATSPO11-1, ATU2AF35A, ATUBC2-1, ATX1, ATX2, AUD1, AUF1, AUX1, B120, B70, BAM3, BAM5, BAS1, BBD1, BBX12, BBX13, BCA4, BEL1, BG3, BG5, BGAL9,
BGLU1, BGLU17, BGLU29, BGLU41, BHLH32, BIR6, BMY2, BPC4, BR6OX2, BRC1, BRD4, BRG1, BRI1, BRL1, BT2, BTI2, BTS, BXL1, bZIP19, bZIP2, bZIP44, BZO1, CAD6, CAK4, Cand7,
Cand8, CaS, CASP2, CASP5, CAT6, CAX3, CB5-B, CBL1, CBL8, CBL9, CcdA, CCH, CCR1, CCR3, CCT2, CDC45, CDF3, CDS4, CEP1, CER3, CER7, CESA2, CESA5, CHIL, CHL-CPN10,
chr31, CHR38, CHR5, CID6, CID9, CIPK16, CIPK18, CIPK23, CIPK3, CIPK4, CIPK5, CKA1, CKX2, CLE1, CLE19, CLE2, CLE26, CLE42, CLE6, CLO4, CLPB3, CLT1, CLV1, CML23, CMPG1,
CMT3, CNGC10, CNGC11, CNGC4, CNGC6, COL5, COP9, COW1, CP1, CPD, cpHsc70-2, CPK14, CPK15, CPK18, CPK20, CPK4, CPL3, cPT5, CRF3, CRK2, CRK36, CRK39, CRK42, CRK5, CRLK1,
CSLA01, CSLB06, CSLC04, CSLC6, CSLG1, CSY2, CTF7, CVP2, CYCA1;1, CYCB1;4, CYCP2;1, CYP705A12, CYP705A16, CYP705A24, CYP706A3, CYP706A5, CYP707A1, CYP715A1, CYP716A1, CYP716A2, CYP71A23, CYP71B14, CYP71B22, CYP71B38, CYP71B8,
CYP72A9, CYP79B2, CYP79F1, CYP81D11, CYP81D5, CYP82C3, CYP82C4, CYP86A2, CYP86A4, CYP89A9, CYP94B3, CYP96A11, CYP96A15, CYP96A2, CYP96A4, CYP96A5, CYS2, CYSA, CYSD1, D6PK, DAC, DAD2, DAN1, DCL2, DCL3,
DCL4, DCP5-L, ddf2, DEAR3, DEG2, DEL1, DFB, DFL1, DHDPS1, DIM1A, DIN4, DIN9, DIR1, DIR6, DIS2, DML3, DMR6, DOG1, DOT1, DPBF2, DRD1, DREB26, DRP5A, DSS1(V), DTX35,
DUF4, DUT1, DYL1, ECA2, ECT11, EDA36, EDA6, EDS5, EIF2, EIF4G, eIFiso4G1, EIN2, ELF4-L1, ELF4-L2, ELF4-L3, ELF5A-1, EMB1006, EMB1075, emb1129, emb1211, EMB1303, EMB1674, emb1967, emb2191, EMB2369,
emb2735, EMB2745, EMB2754, EMB2759, EMB2773, EME1A, EML1, ENODL20, ENODL21, ENT6, ENT7, ERCC1, ERF1, ERF110, ERF12, ERF4, ERL1, ESL1, ESP, EXO70H6, EXP26, EXPA5, EXPA8, EXPB1, EXPB6,
EXT4, FAB1, FACE2, FAD8, FAP3, FAR1, FAR4, FAR5, FAR8, FAS4, FBA4, FBA6, FBS1, FBS2, FBS3, FBS4, FBW2, FCA, FD, FD3, FER3, FH3, FIP2, FLA18, FLA7,
FLR1, FLS2, FMO1, FOLB2, FRA1, FRD3, FRS8, FT, FTSH1, FUC1, FUR1, FUS5, FUS6, FUT4, G-TMT, G6PD5, GA20OX2, GA20OX3, GA2OX2, GAD, GAD4, GAF1, GALS2, GAMMA-TIP, GATA13,
GATA27, GATA4, GATL10, GATL2, GB1, GBF6, GC1, GC2, GDH3, GDU1, GDU2, GDU7, GER1, GG1, GGP3, GH3.9, GH9C2, GHS1, GLDP1, GLIP2, GLIP5, GLK2, GLOX1, GLT1, GLTP3,
GLY2, GME, GolS10, GPAT2, GPAT3, GPAT6, GPAT7, GPT1, GPX7, GR-RBP1, GR1, GRP-3, GRP19, GRP4, GRP9, GSTU18, GSTU4, GTG2, GTR1, GTR2, GulLO6, GUS3, HA2, HAI2, HAM2,
HAT14, HAT22, HB-3, HB34, HB51, HB52, HCA2, HCD1, HCF106, HDA15, HDG9, HEMD, HEXO3, HHP1, HHP2, HISN6B, HK1, HKL1, HKL3, HKT1, HMA2, HMT3, HO4, HOS3-1, HPT1,
HSD6, HSI2, HSL1, HSL2, HSP81-2, HST, HTA10, HTR11, HWS, IAA12, IAA15, IAA16, IAMT1, IBH1, IBS1, ICL, ICR1, IDD11, IDD14, IDD2, IDL2, IDL5, ILL6, INT2, IP5PII,
IPP2, IQD10, IQD11, iqd15, IQD19, IQD20, IQD24, IQD28, IQD6, iqd9, IRT2, ISU1, IVD, IWS1, JAG, JAL33, JAZ10, JAZ12, JMT, KAB1, KAN, KAN2, KAT1, KAT3, KAT5,
KCS1, KCS10, KCS12, KCS19, KNAT7, KT1, KUP10, KUP5, KUP6, LACS3, LACS9, LAP1, LAP6, LAS1, LAX3, LAZ5, LBD1, LBD11, LBD15, LBD16, LBD20, LBD37, LBD5, LCBK1, LCR10,
LCR13, LCR2, LCR28, LCR29, LCR4, LCR46, LCR56, LCR7, LEA7, LHCB2.1, LHT1, LIF2, LIG1, LIL3:1, LINC1, LINC2, LIS, LOG1, LOG7, LOJ, LON2, LON4, LOX1, LPAT2, LRL1,
LSD1, LSH1, LSU3, LTI78, LTP3, LTPG2, LUG, LYK2, LYK3, MAF5, MAKR1, MAN1, MAP18, MAP70-4, MAP70-5, MAPKKK18, MAPR3, MCM5, MEB2, MED8, MEE26, MEE29, MEE3, MEE55, MEE62,
MEF18, MES10, MFDX2, MGT2, MGT9, MIR159a, MIR159c, MIR164b, MIR166e, MIR169b, MIR169g, MIR171c, MIR2111a, MIR2111b, MIR413, MIR447b, MIR778, MIR830, MIR838, MIR866, MIR869, MIZ1, MKK10, ML1, MLO11,
MLO8, MOM, MP, MPK10, MRE11, MRH1, MRN1, MSH2, MSP2, MSS1, MT1C, MTM1, MTO1, MTR4, MYB0, MYB112, MYB117, MYB118, MYB120, MYB23, MYB3, MYB30, MYB32, MYB34, MYB4,
MYB42, MYB43, MYB49, MYB55, MYB57, MYB63, MYB66, MYB68, MYB69, MYB7, MYB73, MYB76, MYB78, MYB87, MYB9, MYB96, MYC2, MYC4, MYR2, NAC001, NAC004, NAC007, NAC019, NAC038, NAC047,
NAC074, NAC090, NAC2, NAI1, NCED3, NCED9, NDA2, NEK6, NF-YA2, NF-YA3, NF-YA5, NF-YC6, NF-YC8, NGA1, NGA2, NGA3, NHD1, NHL2, NHX2, NIA2, NIMIN-2, NIP1, NIP2, NIT1, NIT3,
NOV, nPAP, NQR, NRB4, NRPA1, NRPB7, NRT1.1, NRT1.5, NRT1.7, NRT2.6, NS2, NSH3, NSL1, NSP2, NSP4, NTT, NUB, NUB1, NUDT18, NUDT20, NUDT24, NUDT8, OBF5, OBP1, OCT1,
OCT6, OFP13, OFP15, OFP18, OFP7, OPR2, ORC5, ORG4, ORP1B, OTP82, OTP85, OTS2, OXP1, OZF2, P4H5, PA2, PAD3, PAD4, PAKRP1, PAL1, PAL2, PAL4, PAM68, PANK1, PAP1,
PAP11, PAP14, PAP2, PAP9, PAPS1, PBL1, PCFS4, PDE345, PDLP3, PDLP4, PDR2, PECT1, PEL1, PELPK1, PEN1, PERK15, PES1, PG1, PGL34, PGM, PGM2, PGSIP4, PHO1, PHOS34, PHOT1,
Phox3, PHR1, PHT1;4, PHV, PIA1, PIN1, PIN3, PIP1C, PIP5K1, PIP5K2, PIRL6, PIS1, PKP-BETA1, PKR2, PKS1, PLA2-GAMMA, PLP5, PLP6, PLP9, PMAT2, PME1, PMEPCRF, PMSR3, PMT2, PMT5,
PP2-A10, PP2-A7, PP2-B12, PP2-B15, PP2C5, PPCK1, PPX2, PR1, PRE5, PREP2, PROPEP3, PRP4, PRPS20, PRS, PRXR1, PSAD-1, PSAT1, PTAC18, PTR1, PTR3, PTR5, PUB12, PUB13, PUB26, PUCHI,
PUM10, PUM11, PUM22, PUT1, PXN, PYD4, PYR1, QRT3, QS, QSOX2, QWRF8, RAB1A, RABA1i, RABA2D, RABG1, RAC10, RAC2, RAD50, RALFL26, RALFL27, RALFL30, RAN1, RAN2, RAP2.10, RAP2.4,
RAT5, RBL1, RBL2, RBOH F, RBOHD, RBP47C, RD22, RECQSIM, REME1, RER1B, REV, REV1, RGA1, RGXT3, RHA1A, RHA2B, RHD3, RHM1, RHS18, RHS19, RHS6, RIN13, RIP2, RIP3, RIP5,
RLK1, RLP11, RLP38, RLP6, RLP7, RMA2, ROC7, ROD1, ROT3, RPA32B, RPL12-B, RPL18AA, RR1, RR12, RR20, RR3, RS40, RS41, RTFL15, RTFL5, RTV1, RXF12, SAC9, SAD2, SAH7,
SAP7, SAPX, SAUR19, SBE2.1, SBH1, SBP3, SBT4.13, SCAMP4, SCO3, SCPL45, SCRL18, SCRL6, SDE5, SDG2, SDG40, SDHAF2, SEC, SEC61 BETA, SEH1H, SEP3, SERAT1;1, SETH5, SETH6, SEX4, SFP1,
SFP2, SGF29a, SGF29b, SHM7, SHY2, SIC, SIM, SIP4, SIR, SK1, SK4, SK41, SKD1, sks11, sks5, SLAH1, SLAH3, SLD1, SLP3, SMAP1, smB, SmD3, SMZ, SNL6, SNOR77,
SOS3, SP1L2, SP1L3, SP1L5, SPCH, SPDS2, SPHK2, SPL2, SPPA, SPT, SPX2, SQP1, SRO2, SRO3, SRP2, SRR1, SS3, STI, STP1, STY8, SUC1, SULTR3;1, SURF1, SUS1, SUT4,
SWEET12, SWEET14, SWEET4, SYP52, SYP73, SZF1, TAS3b, TBL7, TBL9, TBP1, TCP15, TCP2, TCP8, TCX2, TDF1, TDR1, TED3, TEM1, TET2, TET8, TGA1, TGA3, TH8, THA1, TIC,
Tic20-IV, TIL, TIM, TIM44-2, TIP2, TIP2;3, TKI1, TLP2, tny, TOC1, TOM20-4, TOM40, TOP3A, TOPP2, TPP, TPPD, TPPH, TPPI, TPPJ, TPR1, TPS02, TPS1, TPS12, TPS8, TPX2,
TRM11, TRM9, TRN1, TRN2, TRY, TSD2, TT2, TTL1, TTN7, TUA3, TUB2, UAH, UBC10, UBC16, UBC18, UBC25, UBC31, UBC33, UBC35, UBP18, UBP9, UBQ12, UGD3, UGLYAH, UGT71C3,
UGT73B5, UGT73C6, UGT74D1, UGT84A2, UK/UPRT1, UMAMIT1, UMAMIT12, UMAMIT15, UMAMIT22, UMAMIT27, UMAMIT31, UMAMIT32, UMAMIT36, UMAMIT41, UMAMIT45, UNE2, UPB1, UPS2, USP, UTR6, UVR8, UXS4, VAMP714, VAMP725, VEL1,
VFB2, VIM1, VLN4, VMA10, VND7, VOZ1, VPS11, VRN1, WAVH1, WDR55, WIP2, WNK9, WOX14, WOX4, WPP3, WRKY17, WRKY20, WRKY24, WRKY28, WRKY38, WRKY49, WRKY56, WRKY71, WUS, XBAT31,
XBAT33, XND1, XRCC4, XTH11, XTH2, XTH32, XTH7, XYL1, YUC1, YUC2, YUC3, YUC5, YUC6, YUC9, Z-ISO, ZAT6, ZCF125, ZCW7, ZDS, ZF2, ZF3, ZFN2, ZFP3, ZFP8, ZIGA4,
ZIP11, ZWI
